# SCUBE1

Organism: Homo sapiens
Source: Harmonizome dataset Pathway Commons Protein-Protein Interactions
Set type: interacting protein
Association: protein-protein associations from low-throughput or high-throughput protein-protein interaction data
Measurement: association by data aggregation

signal peptide, CUB domain, EGF-like 1. This gene encodes a cell surface glycoprotein that is a member of the SCUBE (signal peptide, CUB domain, EGF (epidermal growth factor)-like protein) family. Family members have an amino-terminal signal peptide, nine copies of EGF-like repeats and a CUB domain at the carboxyl terminus. This protein is expressed in platelets and endothelial cells and may play an important role in vascular biology. [provided by RefSeq, Oct 2011] (NCBI Entrez Gene Database, 80274)

Genes (2):
SCUBE2, SCUBE3

Link: http://www.ncbi.nlm.nih.gov/gene/80274
